# Capillary phenotype ec 1(capec1), Lymph node

Organism: Mus musculus
Source: singleCellBase
Tissue: Lymph node

Markers, PMID 32732867 (6):
- Col4a1 (collagen, type IV, alpha 1)
- Col4a2 (collagen, type IV, alpha 2)
- Hlx (H2.0-like homeobox)
- Id1 (inhibitor of DNA binding 1, HLH protein)
- Id3 (inhibitor of DNA binding 3)
- Igfbp3 (insulin-like growth factor binding protein 3)

Papers: A molecular map of murine lymph node blood vascular endothelium at single cell resolution
